# Clathrin-coated Endocytic Vesicle Membrane (GO:0030669)

Organism: Homo sapiens
Source: Enrichr library GO Cellular Component 2026
Set type: genes annotated to a Gene Ontology cellular component
Resource: http://www.geneontology.org/

Genes (69):
- ADRB2 (adrenoceptor beta 2)
- AP2A1 (adaptor related protein complex 2 subunit alpha 1)
- AP2A2 (adaptor related protein complex 2 subunit alpha 2)
- AP2B1 (adaptor related protein complex 2 subunit beta 1)
- AP2M1 (adaptor related protein complex 2 subunit mu 1)
- AP2S1 (adaptor related protein complex 2 subunit sigma 1)
- APOB (apolipoprotein B)
- APOE (apolipoprotein E)
- AREG (amphiregulin)
- AVP (arginine vasopressin)
- AVPR2 (arginine vasopressin receptor 2)
- BTC (betacellulin)
- CD207 (CD207 molecule)
- CD3D (CD3 delta subunit of T-cell receptor complex)
- CD3G (CD3 gamma subunit of T-cell receptor complex)
- CD4 (CD4 molecule)
- CD74 (CD74 molecule)
- CD9 (CD9 molecule)
- CFTR (CF transmembrane conductance regulator)
- CHRM2 (cholinergic receptor muscarinic 2)
- CLTC (clathrin heavy chain)
- EGF (epidermal growth factor)
- EGFR (epidermal growth factor receptor)
- EPGN (epithelial mitogen)
- EREG (epiregulin)
- FCGR1A (Fc gamma receptor Ia)
- FZD2 (frizzled class receptor 2)
- FZD4 (frizzled class receptor 4)
- FZD5 (frizzled class receptor 5)
- HBEGF (heparin binding EGF like growth factor)
- HLA-DPA1 (major histocompatibility complex, class II, DP alpha 1)
- HLA-DPB1 (major histocompatibility complex, class II, DP beta 1)
- HLA-DQA1 (major histocompatibility complex, class II, DQ alpha 1)
- HLA-DQA2 (major histocompatibility complex, class II, DQ alpha 2)
- HLA-DQB1 (major histocompatibility complex, class II, DQ beta 1)
- HLA-DQB2 (major histocompatibility complex, class II, DQ beta 2)
- HLA-DRA (major histocompatibility complex, class II, DR alpha)
- HLA-DRB1 (major histocompatibility complex, class II, DR beta 1)
- HLA-DRB3 (major histocompatibility complex, class II, DR beta 3)
- HLA-DRB4 (major histocompatibility complex, class II, DR beta 4)
- HLA-DRB5 (major histocompatibility complex, class II, DR beta 5)
- IGF2R (insulin like growth factor 2 receptor)
- IL7R (interleukin 7 receptor)
- KIAA0319 (KIAA0319)
- LDLR (low density lipoprotein receptor)
- LDLRAP1 (low density lipoprotein receptor adaptor protein 1)
- LRP2 (LDL receptor related protein 2)
- M6PR (mannose-6-phosphate receptor, cation dependent)
- RAB35 (RAB35, member RAS oncogene family)
- RAB5A (RAB5A, member RAS oncogene family)
- ROR2 (ROR family WNT receptor 2)
- SCARB2 (scavenger receptor class B member 2)
- SH3GL2 (SH3 domain containing GRB2 like 2, endophilin A1)
- SLC18A3 (solute carrier family 18 member A3)
- SLC2A8 (solute carrier family 2 member 8)
- SYT1 (synaptotagmin 1)
- SYT2 (synaptotagmin 2)
- SYT9 (synaptotagmin 9)
- TF (transferrin)
- TFRC (transferrin receptor)
- TGFA (transforming growth factor alpha)
- TGOLN2 (trans-golgi network protein 2)
- TYRP1 (tyrosinase related protein 1)
- VAMP2 (vesicle associated membrane protein 2)
- VAMP3 (vesicle associated membrane protein 3)
- VAMP4 (vesicle associated membrane protein 4)
- VAMP7 (vesicle associated membrane protein 7)
- VAMP8 (vesicle associated membrane protein 8)
- WNT5A (Wnt family member 5A)
